# beta-galactoside (CMP) alpha-2,3-sialyltransferase activity

Organism: Bos taurus
Source: Gene Ontology annotations
Aspect: molecular function
Evidence codes: IBA biological aspect of ancestor; IEA electronic annotation

Catalysis of the reaction: CMP-N-acetylneuraminate + beta-D-galactosyl-(1->3)-N-acetyl-alpha-D-galactosaminyl-R = CMP + alpha-N-acetylneuraminyl-(2->3)-beta-D-galactosyl-(1->3)-N-acetyl-alpha-D-galactosaminyl-R.

Genes annotated directly (4):
- ST3GAL2 (ST3 beta-galactoside alpha-2,3-sialyltransferase 2): enables, IEA
- ST3GAL1 (ST3 beta-galactoside alpha-2,3-sialyltransferase 1): enables, IEA
- C13H20orf173 (chromosome 13 C20orf173 homolog): enables, IBA
- ST3GAL4 (ST3 beta-galactoside alpha-2,3-sialyltransferase 4): enables, IEA

Identifier: GO:0003836
Parent terms: is a sialyltransferase activity
